Organism: Homo sapiens
Source: Enrichr library Enrichr Users Contributed Lists 2020
Set type: gene lists contributed by users
Resource: https://maayanlab.cloud/Enrichr

Down-regulated or lower (387):
KIR2DL4, HPR, UGT2B7, TLR4, TBL1Y, ITPR3, KIR3DL1, ZNF841, GRK5, BEND7, TTC39A, CD33, ZC3H12A, TMTC1, SAT1, PLEKHG5, KIR2DP1, ARAP2, ULBP3, GYPB, HBB, ICAM1, THY1, EGR3, LGALS12,
GBP4, MET, PALM3, APOL2, ALOX5AP, OTOF, IQSEC2, SYNPO2, KIR2DL3, GBP5, TRAF1, VEPH1, CCL4L2, TRIM69, N4BP3, C2, RHOB, SEL1L3, OASL, KIR2DS5, EEF1A2, C3, KRT72, TRIM16L, SEMA3A,
CAMK4, NRN1, BMX, S100A11, ITGA3, ANKFN1, NOD2, SIGLEC6, KIR2DL2, DRC10, SIX4, TNNI2, ID3, DACT3, MAPK13, CTSH, TYMP, CRYBG1, ANKRD53, DPF1, NTRK1, APOE, ADCY10, PCDH15, SCN1B,
XIRP1, TSPYL2, ZAP70, EFNA1, ENPP3, MACROD2, CREB3L1, AHNAK, BTG2, CBR3, METRNL, CCL4L1, EGR2, HMOX1, PDGFA, GPX8, GBP7, RELB, TUBB2A, FOXD1, PLXNA3, LRP1, MAP2, RNF208, KLHDC8B,
CARD10, ISG15, DSEL, SNN, CMTM2, ULBP2, TSKU, CCL4, HBD, OCSTAMP, TRIM16, TTYH2, NR4A1, SMAD3, CFH, UGT2B11, RUNX1T1, CBARP, ZNF267, OSBP2, C4B, C4A, TNFSF9, CCL25, ATXN1,
SRGN, EPOR, ANK3, DDR1, TRHDE, MRAP2, SEMA7A, SLCO2B1, TMEM150A, TECTA, RHOBTB1, KIAA0040, RELN, HPN, EPB41L3, ZIC2, CKAP4, TNK1, FBXO6, ABCB4, CYSLTR2, FHDC1, TMEM273, GPC5, JUNB,
KIF19, TNFSF13B, TRIB2, ENAH, RHBDF1, KCNA3, TEAD3, TPBG, LAMB2, IL4I1, TUBB4A, GDPD5, SHOX2, CYP19A1, PDCD1LG2, UGT2B10, SLC6A19, PIGR, KIR2DS1, SLC15A3, THSD7A, CALHM5, CGN, SAMD10, KIR3DL3,
KIR2DL5A, ANXA6, HS3ST3A1, ESPN, TGM2, SDC4, CD6, TMEM156, HS3ST3B1, CACNA1H, LTA, SNAI1, PTAFR, SPHK1, ADAMTS14, ADAMTS7, TMPRSS3, FLT1, RASGRF2, LRRC32, NEO1, KIF21A, TG, SIGLEC5, MISP3,
CSRNP1, IGFBP5, MAFA, ADAMTSL2, ALOX5, MMD, DZIP1, P2RX7, SLC2A6, TRIM10, IRS1, TCAF2, PRF1, DSE, VASN, MYO7A, HELZ2, NLRP1, TBL1X, MCAM, APOC1, LFNG, UGT2B17, RASD1, DDIT4,
CDH15, MUC4, KIR2DL1, RASGEF1B, TRGC2, PRDM1, OTOGL, KLRC2, GRIN1, SELENBP1, CYB561, ISL2, MMP9, IRF1, SMAD7, NRP2, ARNT2, CFLAR, LRP4, CPA3, TTLL6, TRIM40, OPLAH, PLD2, COL6A2,
TBX21, MGP, ACP5, BATF2, ZNF836, TENM1, FGFR4, HAL, CCL2, UGT2B15, BEX2, KIR2DS2, PLEKHO1, IER3, F5, UGT2B4, CALB2, SACK1A, STAT1, ITGA1, CNOT12, KIR3DP1, SLC4A11, SLC30A3, CD53,
WWTR1, MYL4, AR, TP53INP2, GATA3, CHST13, NDFIP2, WLS, TUBB2B, APLNR, TIAM1, ZDBF2, KIR3DL2, DMD, COL3A1, CAMSAP2, ZNF296, FERMT1, ALAS2, CLEC2D, GLDC, MAF, IL2RB, ULBP1, FASLG,
NXF3, COL1A2, MAGI2, KIR2DS3, EPOP, LAMC1, ACCSL, NUAK2, MT1X, SLFN5, IL18RAP, GADD45B, CD48, HDC, EPB41L4A, GYPE, LSP1, GNG8, ANXA2, CD4, KIF5A, GCKR, TMTC2, ANXA2P2, HAVCR2,
DES, TMCC3, HBE1, RBM11, EDARADD, GIPR, LYZ, APOL1, CCDC141, PDE4DIP, KLRC4, MTMR11, UGT2B28, FOXD2, IKZF3, SELENOM, LPXN, IL1R1, TBC1D10A, KCNT2, GYPA, TRGC1, NELL2, IGSF9B, FBXO16,
ST3GAL5, ACHE, BEX1, FGFR3, KIR2DL5B, SIGLEC14, MT2A, EPSTI1, ITGB7, KIR2DS4, TCAF2C, SPOCD1, CLCN2, DLG3, MIR22HG, KIR3DS1, HP, THEMIS2, ANXA1, CA8, GRIP1, SLAMF8, C4B_2, TLDC2, PLEKHA6,
ITGAM, ITK, TCN2, TNFRSF4, CCNA1, GCH1, ACER2, FZD7, ADAM8, SGK1, PBX4, KIRREL2

Gene list: etv6 vs control
